Organism: Homo sapiens
Source: Harmonizome dataset Allen Brain Atlas Adult Human Brain Tissue Gene Expression Profiles
Set type: tissue
Association: gene-tissue associations by differential expression of gene across tissues
Measurement: gene expression by microarray

High expression (303):
EMC1, SHISA3, TAL1, STKLD1, C5orf22, CA3, ZBTB49, CDC14C, LINC01548, GPX2, KIZ, FATE1, UGT2B17, PPID, LOC442517, PGBD2, SLC27A1, GLYAT, CRKL, STK32B, SMYD5, GATA3, PROM2, OTX1, PAX8,
GUSBP1, LOC284825, CD99P1, TMEM185B, SLC6A3, KLHL14, CDC14B, IYD, LTB4R, ADGRG2, TNNI1, CHRDL2, CCDC15, DCAF17, TMEM214, EDDM3A, GJA10, SNX30, ZNF676, ZNF485, ASIC1, CILP, CPB1, IQCF2, TRIM64EP,
EN1, HCRTR1, CSF2RA, TMPRSS7, KRTAP9-4, ZNF705A, PNPLA3, AQP7P1, IMPG1, ZNF146, PROKR1, PRDM6, ZNF565, OR6C74, ZNF707, NEK8, TMEFF1, LINC01002, PAIP2B, UBOX5, CIMAP2, RARRES2, NPR3, LAX1, LYZL1,
CASP8, CCP110, MYF6, LINC01061, ZNF548, DNAJB7, SPDYE2, OR2M2, SOX21, KRTAP5-9, LINC00261, ACAD11, UGGT1, NPAP1, MAPT-AS1, LOC441228, NCAPG, DYM, PADI6, MTURN, OR52N2, ZNF208, MON1B, KCNIP1, TTC7A,
ADAMTSL4, ATG4C, LMO7DN, SHROOM1, CRABP1, ALKAL1, SOS2, BHLHE23, LOC286359, GAPDHS, AXDND1, PALS1, TH, LRRC10, CXCR3, FOXN1, EBF3, RASL12, JAKMIP3, NAA25, VAX2, AJM1, LOC401131, ADAMTSL4-AS1, DEPDC4,
MRGPRG-AS1, HOXC4, VAV2, LCE1C, TPTEP1, CLEC17A, KRTAP13-4, ZNF853, LINC00320, MIR646HG, LDHAL6A, POU3F2, FAM157A, LGR5, ASRGL1, ASIP, ASIC4, ZDHHC20, LOC729088, ACTRT1, S1PR2, EP400P1, SMARCA2, AGBL5, GKN1,
PDK4, BAZ1A, CD83, SPMIP5, LCE1E, PTF1A, CAGE1, GZMB, MGC24103, C1orf174, ACR, GATA6, F2RL1, ERAS, MTF1, PNOC, KRTAP4-12, FHIT, CEACAM19, ITIH1, TAPT1-AS1, DEFB123, SLC26A11, GGT2P, TSPYL4,
LOC646890, ZNF624, TMEM95, LRATD2, POM121C, TMEM106B, KIAA1958, HAS1, HCG4B, SERHL2, CIMIP7, GRP, HHIP-AS1, LINC00608, LY6K, FBXL14, LETR1, TIGD1, MBP, SYNE3, LINC01565, LOC440173, NCKAP5L, TMEM174, HESX1,
GAMT, NRL, DPEP3, MAP4K5, CD6, TMEM229A, PATL2, CDH1, RWDD2A, SLC22A23, SMARCC1, GNLY, CCDC88A, LOC400590, TMEM207, LRP6, RANBP17, CD79A, WFDC10B, LBR, IL10RB, SMR3A, OMG, HSD17B3, HMGB4,
KRABD4, ZNF2, ZNF580, STAR, LOC90246, ATXN1L, SCGB1C1, OR51S1, SLC34A3, LOC646050, GABPA, HMGA2, KRABD5, TEDAR, RDH16, ZNF708, DEPDC7, PRY2, ZNF790, CDKAL1, LCN1, TCL6, IVL, ZFYVE16, KRTAP9-2,
RAB42, SMTNL1, LPAR1, CYP11B1, CREBRF, ZNF66, KLHL6, THNSL1, NME3, IFNL2, SPANXB1, OR6C76, C6orf15, ACKR4, LOC100286895, DIPK1A, NHERF2, ADM2, MARVELD1, RPE65, RETN, ANGEL1, FCRL2, RFX1, FITM1,
SHTN1, EPB42, ADH4, HMHB1, LOC100270746, ABCG8, ZEB2, LHX9, UGT2A1, OR4C12, PDE6B, KRT6C, TMEM235, HAR1A, FCHSD2, BIN1, LENEP, TYMSOS, LINC00626, MTG1, SLC25A28, KLK14, PHF11, TRHR, LEMD2,
HMX3, LYPD6, DUSP8P1

Low expression (496):
CCDC185, SLC25A5-AS1, ABCB9, LOC100287728, POLR3F, ST7, ECT2, AP4M1, POLR1C, DNAJC17, YJU2, EFHC1, APEX1, TKTL1, MMP23A, VPS25, VPS37C, SIAH2, LOC400684, NAA10, UCN, CDC23, GOLGA2P7, LYPLA2P1, CDCA8,
CCDC22, FHOD1, CLYBL, VCX3A, STX5, TBC1D25, NRM, AIMP2, MRM2, KIF4A, COPS8, CCDC86, FAM32A, GPS2, PAX6, SMIM8, MARS1, ZG16B, VTA1, DNAAF10, FHIP2A, SUPV3L1, RFC2, STIP1, CHPF,
NOC2L, METTL1, AMHR2, P2RY11, METTL9, CHAMP1, SKIC2, GNL2, ARFIP2, VGLL2, ESS2, SP2, UBAC2, PPOX, CSK, RASGRP1, MCPH1, ST20-AS1, NUP93, PIN4, NIP7, FAM107A, E4F1, ZNF526, MRPL54,
ARHGEF3, STYXL1, FAM219B, KCTD15, MSI2, METTL27, PYY, DUSP23, NUCLEOLIN, EPN1, C1orf159, GTF2A1, PLPBP, CYP1A1, LRRC56, WDR73, CLVS2, GJB5, WHR1, NUP85, YIPF3, XYLB, PDSS1, ZNF544, DTWD2,
ZIM2, RCOR1, NCLN, QTGAL, USPL1, DUSP14, DNASE1L1, ZNF143, GNB3, ZMAT5, CCAR2, DENND4C, HEXIM2, COG4, MRPL16, YARS2, GCOM1, OGG1, ATAD3A, PRPF38A, ZNF335, SLC33A1, MAT1A, HCFC1, PCGF1,
WARS2, PSMB3, MAGOH, HDGFL2, RARRES1, BUD31, BAHD1, TINAGL1, INTS11, SNRPC, TMEM198B, RUMY4, LAMTOR3, UTP3, AP1AR, CLCF1, GET3, ZNF696, RBP5, PPP1R15A, XPO5, METTL14, TBC1D22B, SREK1IP1, FAM120A,
LGALS13, ERGIC1, ALPL, KPTN, BTBD2, POLR1D, ZNF212, DRICH1, ACAD8, KCNK6, TMT1B, ADAMTS2, TMEM234, TNFRSF4, TMED1, PSMG3-AS1, RINT1, CARNMT1, MNS1, ZBTB48, ATR, NAA80, PRELP, LPL, FANCD2,
PLEKHF2, MORN1, RSL1D1, CALML4, USP9X, PANK2, SARM1, CUEDC2, CD2BP2, TPCN2, SLK, CENPW, LOC554206, NFS1, PTGR3, DCAF6, FBXO17, KITLG, ATP13A1, ZNF835, RGP1, ACSF3, ZNF513, AMIGO1, GK3,
CNNM1, OSGIN2, THBS3, PJVK, PLVAP, ZNF419, KCNN2, POLR2K, HIRA, CHST10, SPATA33, TMEM102, UBXN11, LRRC57, ECM1, AXIN2, TUBG2, FBXO44, LGALS3, CHMP3, NFKBIL1, EIF2S1, CNEP1R1, CHTF8, ATG101,
MAPK7, CARD17P, THOC5, PPM1J, PPP3CC, SMUG1, RMDN2, SRR, KHDC1L, TSLIG3B, ELK1, GJD2, TMLHE, ADAT1, GPAT4, CCDC88B, CCM2L, FBXO3, SLC7A8, TTLL13, SUPT4H1, OTUB1, MLX, CCNB2, NDUFB11,
RUVBL2, MRPL4, LINC00900, IMMP2L, ZSCAN25, PDE4DIP, ARID1A, TTI1, BFAR, POLR1B, DNAJC25, BOLA1, KBTBD4, TYK2, ADAM9, POLR3A, DNAJA2, GTF3C3, STOML2, CITED2, HABP2, MTPN, PTK2B, SFTPD, LOC284441,
PRPF4, RIPPLY2, COASY, IL17RC, TNFRSF6B, RETREG3, TRIAP1, KSR1, ATG5, GTF2E2, SULT1A4, LRRC23, RNF123, FTSJ1, PTPN1, TMEM120B, GTF3A, SETD6, NT5M, STK11IP, RASA4CP, TNNC1, ZGPAT, FBXO28, CA5BP1,
RIC1, ALDH3A1, CWC27, CNOT3, SNX15, MSH3, CCDC117, RASD1, FAM27E5, PTPA, MRPL14, FAM20C, RYR1, POU5F2, CST7, MBTPS2, REL, LAMC1, SARDH, INTS3, MED20, C2CD4D, GNB2, KRTCAP3, AKT1,
ISG20L2, ANKRD13D, OGFOD2, PMM1, ZNF551, FUZ, LOC100130987, PCARE, ATG12, LINC02210, CTBP2P4, CDK2AP2, NR2C2AP, SCAF4, GID4, EMD, NDRG4, KANSL3, GALNS, ZBTB11-AS1, NOP2, PEX11B, TMEM109, OTUB2, MSL3B,
TARBP2, ADAMTS10, SPATS2, C19orf73, MEF2A, LRFN4, NR2F1-AS1, ATP5MJ, RSBN1, CCDC51, SLC29A4P1, NOMO2, SRRT, SBF2, LSMEM1, KIFBP, TEK, SRFBP1, ACCS, TRIM68, HTT, LOC148413, GOLGB1, EEF1A2, SELENOO,
PDSS2, RTN4R, ABCF1, INPP4A, MRPL45, PCDHGA11, ANKHD1-EIF4EBP3, TET3, ANXA11, TBP, HROB, SSX2IP, CIBAR1P2, ATF2, SNF8, DCTPP1, FADD, LOC727916, POLE3, SUCLG1, GGCX, LINC00667, PAK1, PIH1D1, NLRX1,
ADAT2, ELOA3P, DCUN1D5, CASP6, UST, ASXL1, TTF1, VPS45, SSR2, SEC23B, DYNC1LI1, TERF2, GADD45G, LONRF1, ASB6, CTDNEP1, E2F2, CBR3, EXTL3, CUL7, DMPK, OR9Q1, COX10, CPNE6, TXNRD2,
MIIP, ARL16, MAN2C1, VPS16, GOLGA2P10, GALNT1, MTG2, GPR173, ZNF436-AS1, C8G, TMEM198, NUDT4, RELCH, EXT2, ANKRD34A, RAD18, FERRY3, PPP2R1A, RAB15, MRPL24, RNF115, CRYBG2, SYT7, MRPL33, ERGIC2,
ABI1, TXNL4B, PABPC4, PHKG2, WDR18, CIC, FMNL3, ARHGEF12, USF1, RPUSD3, BECN1, PKNOX2, PKD1P1, NR1H3, OASL, CRYM, ADSL, RFT1, APOBR, SDHAF4, PDRG1, USP25, ATRIP, PSMA4, TTLL1,
MIR9-3HG, ST7L, IMP3, RARB, KLC4, CCDC154, WNT3A, PPP1R7, SNUPN, POLR3C, FOXJ2, QTRT1, CTDSPL, RAD23B, CEP83, EDEM1, PEX5, MBIP, TYW2, RPP14, TNFRSF14

Gene list: subcuneiform nucleus, left
